Organism: Rattus norvegicus
Source: miEAA, GO Annotations indirect mature

microRNAs (1):
- rno-miR-1-3p

microRNA set: regulation of ventricular cardiac muscle cell membrane depolarization (GO:0060373)
